# Cockayne syndrome

Organism: Danio rerio
Source: Alliance of Genome Resources disease annotations
Evidence codes: IEA electronic annotation; TAS traceable author statement

A syndrome that is characterized by an abnormally small head size (microcephaly), a failure to gain weight and grow at the expected rate (failure to thrive) leading to very short stature, and delayed development.

Associated genes (5):
- ercc8 (ERCC excision repair 8, CSA ubiquitin ligase complex subunit): implicated via orthology, IEA based on ERCC8 (Hsa), Ercc8 (Mmu), csa-1 (Cel)
- ercc6 (ERCC excision repair 6, chromatin remodeling factor): implicated, TAS (mn3001) PMID:41527836 | implicated via orthology, IEA based on ERCC6 (Hsa), Ercc6 (Mmu), csb-1 (Cel)
- ercc2 (ERCC excision repair 2, TFIIH core complex helicase subunit): implicated via orthology, IEA based on RAD3 (Sce), Xpd (Dme)
- ercc4 (ERCC excision repair 4, endonuclease catalytic subunit): implicated via orthology, IEA based on xpf-1 (Cel)
- ercc3 (ERCC excision repair 3, TFIIH core complex helicase subunit): implicated via orthology, IEA based on SSL2 (Sce), hay (Dme)

Further genes annotated to more specific terms (2):
ercc1, ercc5

Identifier: DOID:2962
Synonyms: Cockayne's syndrome; Dwarfism-Retinal Atrophy-Deafness Syndrome; Neill-Dingwall syndrome; Progeria Like Syndrome; Progeria-Like Syndromes; progeroid nanism
Parent terms: is a autosomal recessive disease; is a syndrome; is a Nervous System Heredodegenerative Disorders; is a Multiple Abnormalities; is a Dwarfism
Child terms with annotated genes: XFE progeroid syndrome (2); Cockayne syndrome A (1); Cockayne syndrome B (1); cerebrooculofacioskeletal syndrome (4)
